ZNF324B (zinc finger protein 324B)
Homo sapiens, ChEA3 tissue library, fibroblast

Content: genes co-expressed with the factor in samples of this tissue

Co-expressed genes (300):
RTL1, RABGGTB, SPPL2B, PRB1, RP11-431K24.2, KRTAP15-1, ETF1P3, CYP2A13, IL6STP1, CYP2D6, PXT1, ANKRD33, H2BP1, C19orf48P, NEURL2, RBMX, SNHG32, VDAC1P11, RP11-700P18.1, AC007041.2, SUGP1, ZNF750, MYO1H, NOP56, ZBTB45P1,
FAM81A, RP11-701H24.9, AURKAP1, UST, GNL3, ATP8B5P, RP11-570P14.1, CSKMT, NDUFS7, ST13P13, PHB2, TAF1D, DDX39B, CBX8, RP11-501M7.1, GS1-304P7.2, TDRD15, RP11-448K10.1, RP11-44K6.5, CDC5L, CCAR1, RGP1, RP11-344G13.2, RP11-402G3.6, RBKS,
ZSCAN23, RP11-307L3.2, WBP1, MAGED4, EIF4A2, RP11-74E24.2, RPL23A, WDR74, PM20D1, C12orf57, SAP18P2, TRIM9, FTH1P2, ZGPAT, AC069368.3, ZNF887P, TBC1D10C, SCAND3, C19orf67, TTR, ZNF282, ZIC1, NPM1P14, UBAP2, SH3GL1P2,
LEMD2, EIF4A2P4, ZNF784, TRO, RPL21, RANBP1, RP11-136C24.3, SCUBE2, RING1, RP11-289I10.2, RAD21L1, RP11-61N20.3, RP11-358L22.2, UBE2V2P4, AC091493.1, TDRD9, MAP3K14, HES7, DNAJB12, MYL12BP1, FAUP1, STPG3, CHCHD2P1, AL022578.1, RPL17,
MTA2, TRIM80P, KCNJ18, GIGYF2, NOP58, UBE3AP2, ABCF3, POLR1A, AC098824.6, FAR1P1, PPP1R9B, SAMD13, ZNF263, ZNF710, RP11-628J14.1, ZNF75A, PSTPIP1, TAOK2, AMFR, CD5, FBP1, IP6K1, MOGAT2, AC026271.5, ZNF646,
SEPHS1P4, EHD1, UBTFL11, PFN1P12, RASAL3, CTD-3092A11.1, ABCB5, ABHD15, KRT18P4, FAM120A2P, AC007562.1, CTD-2528L19.4, RPL13A, RNF31, KCNMB2, PLEKHN1, EIF4A1, UBE2HP1, CENPB, ANKRD20A18P, VPS37D, RPL32, GADD45B, IRF2BP1, OR7E26P,
KBTBD11, AXDND1, GNMT, NEK8, LSM14B, PDIA3P1, ARHGAP42P3, C19orf73, NPHP4, DNAJC5, ZNF414, SKIC3, CTD-2583A14.10, SNHG33, CUL9, LSP1P3, ACVR1B, BRAT1, RP11-717K11.2, DAW1, NRBF2P3, ACAP3, GTPBP1, ZNF8-ERVK3-1, ATXN7L3,
RACK1, SMG8, BCRP4, C9orf43, GLYR1, RNF40, PRR25, CTD-2192J16.24, RP1-161C16.1, SBF1, ARHGEF18, MFN2, LEMD3, CELF5, VPS26B, DDX55P1, LNP1, PPIAP13, RPS6KA4, SENP3, ZNF653, MTND4P14, TYK2, GMEB2, UPF1,
ESRRA, RABL6, AC092066.6, DPP9, SLC35F3, RPL3, AC092646.2, TMEM107, RNF215, MTCO3P24, ARL14, PRB2, TRIO, RBM14-RBM4, H2BC12L, ISOC2, PAICSP6, RPS8, GAK, SNORC, PIP4K2B, AC093166.3, RPL7P9, AGAP3, KLHL11,
RNF103-CHMP3, CLDND2, CEP164, SUPT5H, SETP5, FXR2, REXO1, NPM1P18, GBF1, ZNF767P, WDR24, RPS3AP53, MAPKBP1, EXOC7, ALYREF, H2AC19, KRR1P1, ALG1L14P, APC2, NOTCH2, RP4-635A23.3, FKBP8, ALKBH5, CYP2E1, UBIAD1,
YTHDF2P1, TCEAL6, HDLBP, ZNF787, PMS2P7, EVI5L, DDX23, MTCH1, USF1, RARA, AKAP8L, PFN1P3, FKBP9P1, SUZ12P1, BLTP2, PADI3, HNRNPL, USP5, TRAPPC10, ISL2, U2AF2, PTPA, PKN1, ARL8A, DBF4B,
GIPC1, CHD5, ELL, ZHX3, AC009120.8, ADCY9, TECPR2, TMEM200B, ULK4, MUS81, KB-1205A7.1, CTBP1, CYP51A1P2, CLEC11A, ZMYM2, CAMK2G, TBC1D9, FAM106A, SLC46A3, ASPNAT, SMCHD1, CTC-471J1.10, H2BC18, ANXA6, EHBP1L1
